Relations of Homo sapiens FCMR in curated interaction databases, through Pathway Commons

FCMR interacts with ANKRD2 (IntAct/BioGRID) [PMID 20211142]; HOXD9 (IntAct/BioGRID) [PMID 20211142]; ZNHIT3 (IntAct/BioGRID) [PMID 20211142].